Gene list: cholangitis
Species: Homo sapiens
Database: Harmonizome dataset GeneRIF Biological Term Annotations
Description: A bile duct disease that is an inflammation of the bile duct. (Human Disease Ontology, DOID_9446)
Set type: biological term
Association: gene-biological term associations from literature-supported statements describing functions of genes
Measurement: association by literature curation

Genes (40):
CCL5, TLR3, CLDN1, HLA-C, CCL1, IL32, CD28, PPARG, PRTN3, PDX1, FUT2, ABCB11, IL6, TCF4, GPBAR1, ICAM1, S100A9, GPR35, CTLA4, IL2RA, CFTR, CCR8, MMP2, CDKN2A, HGF,
DOCK8, CARD9, HLA-DRB1, IL2, ICOS, ATM, IL21, TREM1, KIR3DL1, MST1, TLR2, REL, MMP3, ABCB4, CCR5
